BETAINE ALDEHYDE
Homo sapiens, Probes & Drugs

Targets (6):
- AMPC: biochemical pActivity 5.2
- BADH: inhibitor; covalent
- BLM (BLM RecQ like helicase): biochemical pActivity 7.0
- CHRM1 (cholinergic receptor muscarinic 1): biochemical pActivity 4.6
- CUTC (cutC copper transporter): inhibitor; covalent; biochemical pActivity 4.58
- TSHR (thyroid stimulating hormone receptor): biochemical pActivity 7.9
